Organism: Homo sapiens
Source: Enrichr library DisGeNET
Set type: genes associated with a disease
Resource: https://www.disgenet.org

Genes (322):
ABCB1, ABCC1, ABCG2, ABL1, ADAM17, ADIPOQ, ADIPOR1, ADIPOR2, AKT1, AKT2, AMACR, AMPH, ANGPT1, ANGPT2, ANGPT4, ANO1, ANO7L1, ANXA5, APBA1, APBA2, APC, AREG, ARID1A, AURKA, AXL,
B9D1, BCL2, BCL2L11, BCL6, BCR, BID, BMP1, BOC, BRAF, BTC, C2CD3, CA10, CA11, CALCA, CASP1, CASP4, CBL, CBLIF, CC2D2A, CCK, CCKBR, CCNB1, CCND1, CCND3, CCNH,
CD34, CD3E, CD44, CDH1, CDK1, CDK2, CDK4, CDK6, CDKN1A, CDKN2A, CDKN2B, CDON, CGA, CHDH, CHEK2, CHGA, CIAO2A, CLEC11A, CLPTM1L, CMAS, COL22A1, COX8A, CRTAP, CSF1, CTAG1A,
CTAG1B, CTHRC1, CTNNA1, CTSL, CUX1, CYP1B1, CYP3A4, CYTIP, DAAM1, DACT1, DCTN6, DES, DIAPH1, DISP1, DMD, DYRK2, E2F1, EGFR, ELP4, ENG, EPHB2, ERBB2, EREG, ETS1, ETV1,
ETV6, EZR, FASN, FCGR1A, FCGR1CP, FER, FGF2, FGFR1, FGFR3, FGFR4, FIP1L1, FLT3, FOXF1, FSCN1, FYN, GAST, GCG, GHRL, GIP, GJA1, GLI1, GLI2, GLI3, GLIS2, GLP2R,
H2AX, HBEGF, HES1, HHAT, HHIP, HIF1A, HIPK1, HIPK2, HMGB1, HMOX1, HOTAIR, HOXC@, HSP90AA1, HSP90AA2P, HSP90AB1, HSPG2, HTC2, IFI27, IFT172, IFT52, IFT88, IGF1, IGF1R, IGF2, IGFBP3,
IGFBP5, IHH, INSR, IRAIN, KCNIP3, KCTD10, KCTD12, KDR, KIF3A, KIRREL1, KIRREL3, KIT, KITLG, KRAS, L1CAM, LDHA, LYZ, MAP2K1, MAPK1, MAPK14, MAPK8IP2, MAPKAPK2, MAX, MDM2, MEN1,
MET, MGMT, MIB1, MIR107, MIR125A, MIR133B, MIR134, MIR137, MIR17, MIR17HG, MIR210, MIR221, MIR222, MIR335, MIR34A, MIR370, MIR494, MIR504, MKI67, MLH1, MMP1, MMP2, MSLN, MTA1, MTAP,
MTOR, MTTP, NCOR1, NCR3, NDST1, NEDD9, NEFL, NES, NF1, NF2, NME7, NPC1, NRAS, NTRK1, NTRK3, NTSR1, OBSCN, PCNA, PDCD2, PDE3A, PDGFRA, PDGFRB, PDLIM5, PEBP1, PGPEP1,
PIK3CA, PIK3CB, PIK3CD, PIK3CG, PIK3R3, PKM, PLCB4, PNO1, PRCP, PRKCD, PRKCQ, PROM1, PRRT2, PRUNE2, PSMD9, PTBP1, PTCH1, PTCH2, PTEN, PTPN18, RAB23, RAB40B, RAD51, RARA, RB1,
RBMS3, RBPMS2, RET, RHOA, RIMS2, RITA1, ROR2, RPL24, RTN1, S100A1, S100B, SALL3, SARDH, SDHA, SDHB, SDHC, SDHD, SDS, SGSM3, SHH, SKP2, SLC22A4, SLC22A5, SLC25A16, SLC2A4,
SLITRK3, SMO, SMUG1, SNAI2, SOAT1, SPP1, SPRY4, SRC, SRRM2, SST, SSTR1, SSTR2, STK36, SUFU, TEK, TERT, TFRC, TGFBR2, TICAM2, TIE1, TK1, TK2, TKTL1, TLX2, TMED7,
TMED7-TICAM2, TMEM17, TMEM231, TP53, TP63, TULP3, TWIST1, TYK2, UROD, VCAN, VEGFA, VHL, WT1, ZBTB11, ZNF331, ZNF436, ZNF44, ZNF501, ZNF569, ZNF629, ZNF763, ZNRD2

Gene list: Gastrointestinal Stromal Tumors
